# Heterochromatin Organization (GO:0070828)

Organism: Homo sapiens
Source: Enrichr library GO Biological Process 2026
Set type: genes annotated to a Gene Ontology biological process
Resource: http://www.geneontology.org/

Genes (120):
AEBP2 AUTS2 BAHD1 BAP1 BCOR BCORL1 BMI1 CBX1 CBX2 CBX3 CBX4 CBX5 CBX6 CBX7 CBX8 CENPA CSNK2A1 CSNK2A2 CSNK2B E2F6 EED EPOP EZH1 EZH2 G2E3
H1-0 H2AB1 H2AB2 H2AC1 H2AC11 H2AC12 H2AC14 H2AC18 H2AC20 H2AC21 H2AC25 H2AC4 H2AC6 H2AC7 H2AJ H2AL3 H2AP H2AX H2AZ1 H2AZ2 H3-3A H3-4 H3-5 H3-7 H3C1
H3C13 H3Y1 H3Y2 HDAC1 HDAC2 HDAC8 HMGA2 HMGB1 HP1BP3 JARID2 KDM2B KMT2D L3MBTL1 L3MBTL2 LCOR LMNA LMNB1 LMNB2 LOXL2 MACROH2A1 MACROH2A2 MAX MECOM MGA MTF2
MTHFR PCGF1 PCGF2 PCGF3 PCGF5 PCGF6 PHC1 PHC2 PHC3 PHF1 PHF19 POLE3 PRDM16 RB1 RBBP4 RBBP7 RING1 RNF2 RSF1 RYBP SCMH1 SETD7 SETDB1 SETDB2 SIN3A
SIRT1 SIRT2 SKP1 SMARCA1 SMARCA2 SMARCA4 SMARCA5 SMARCAD1 SNAI1 SPTY2D1 SUV39H1 SUV39H2 SUZ12 TFDP1 TNP1 TRIP12 UBR2 UBR5 UHRF1 YAF2
